Set: Cyclovirus TN18 capsid protein (gene: cap)
Species: Homo sapiens
Database: Enrichr library Virus-Host PPI P-HIPSTer 2020
Set type: human proteins that interact, or are predicted to interact, with a virus or viral protein
Resource: http://phipster.org/

Genes (21):
APP, ATM, BRCA1, ELAVL1, GRB2, LILRB1, MSN, PFAS, SFN, SQSTM1, SRC, STAT1, STAT3, UBD, VHL, YWHAB, YWHAE, YWHAG, YWHAH, YWHAQ, YWHAZ
